Organism: Caenorhabditis elegans
Source: WormEnrichr library Coexpression Predicted GO Biological Process 2018
Set type: genes predicted for the term from their co-expression with genes already linked to it

Genes (97):
aap-1, apc-1, ari-1.4, asfl-1, aspm-1, athp-2, cdk-11.1, cep-1, cku-70, coh-3, coh-4, ctf-4, czw-1, dna-2, dpl-1, drh-3, drp-1, drsh-1, dscc-1, ego-1, eri-1, eri-5, exo-1, F13B12.1, F40F8.11,
gld-3, glp-1, gon-4, hcp-4, him-1, him-17, hira-1, hpr-17, hsr-9, htp-3, icp-1, ifet-1, ify-1, ima-1, isw-1, K12D12.5, klp-19, lex-1, lrr-1, mcm-10, meg-4, mes-4, met-2, mog-1, msh-2,
msh-5, msh-6, mut-7, nasp-2, ndc-80, nmy-2, nop-1, npp-10, npp-15, npp-21, nrde-1, orc-1, pash-1, pgap-1, plk-1, pold-1, pole-1, polq-1, rcor-1, rcq-5, rod-1, rpa-1, rtel-1, scc-1, sin-3,
sir-2.4, sluh-7, slx-1, smc-4, smgl-2, spd-5, spt-16, sun-1, T16G12.6, tbc-2, tbcd-1, tbck-1, tftc-3, tim-1, uri-1, usip-1, usp-46, wee-1.3, xpg-1, zif-1, ZK973.1, ztf-8

Set: telomere capping (GO:0016233)
